Disease: fetal encasement syndrome
Species: Mus musculus
Database: Rat Genome Database disease ontology annotations
Description: A syndrome that has material basis in homozygous mutation in the CHUK gene on chromosome 10q24 and is characterized by multiple fetal malformations including defective face and seemingly absent limbs, which are bound to the trunk and encased under the skin.
Identifier: DOID:0060647
Synonyms: cocoon syndrome
Parent terms: is a autosomal recessive disease; is a syndrome; is a Skin Abnormalities; is a Fetal Diseases; is a Congenital Limb Deformities; is a Craniofacial Abnormalities
Evidence codes: IAGP association of genotype and phenotype; ISO sequence orthology

Genes annotated directly (1):
- Chuk (conserved helix-loop-helix ubiquitous kinase): IAGP from MouseDO; ISO from OMIM; ISO from ClinVar PMID:17576681
